Organism: Sus scrofa
Source: Gene Ontology annotations
Aspect: biological process
Evidence codes: IBA biological aspect of ancestor; IEA electronic annotation

Genes annotated directly (1):
- LOC100511343 (platelet glycoprotein 4): involved in, IBA

Genes annotated directly: involved in, IEA (4):
- ADIPOQ (adiponectin, C1Q and collagen domain containing)
- APOB (apolipoprotein B)
- LDLRAP1 (low density lipoprotein receptor adaptor protein 1)
- SCARB1 (scavenger receptor class B member 1)

GO term: low-density lipoprotein particle clearance
The process in which a low-density lipoprotein particle is removed from the blood via receptor-mediated endocytosis and its constituent parts degraded.
Identifier: GO:0034383
Synonyms: LDL clearance
Parent terms: is a plasma lipoprotein particle clearance
